# renal tubule morphogenesis (GO:0061333)

Organism: Mus musculus
Source: miEAA, GO Annotations indirect mature

microRNAs (42):
- mmu-miR-106a-5p
- mmu-miR-106b-5p
- mmu-miR-1192
- mmu-miR-124-3p
- mmu-miR-129-1-3p
- mmu-miR-129-2-3p
- mmu-miR-129-5p
- mmu-miR-150-5p
- mmu-miR-15a-5p
- mmu-miR-17-5p
- mmu-miR-181a-5p
- mmu-miR-1843b-5p
- mmu-miR-1896
- mmu-miR-1897-5p
- mmu-miR-1971
- mmu-miR-1981-5p
- mmu-miR-1b-3p
- mmu-miR-20a-5p
- mmu-miR-20b-5p
- mmu-miR-223-3p
- mmu-miR-23a-3p
- mmu-miR-24-3p
- mmu-miR-26a-5p
- mmu-miR-27b-3p
- mmu-miR-2861
- mmu-miR-29a-3p
- mmu-miR-29b-3p
- mmu-miR-3057-5p
- mmu-miR-3064-5p
- mmu-miR-3083-5p
- mmu-miR-3085-3p
- mmu-miR-3094-5p
- mmu-miR-3110-5p
- mmu-miR-327
- mmu-miR-340-5p
- mmu-miR-3473b
- mmu-miR-495-3p
- mmu-miR-5101
- mmu-miR-5125
- mmu-miR-5127
- mmu-miR-9-5p
- mmu-miR-93-5p
